Transcription factor: MYBL1 (MYB proto-oncogene like 1)
Species: Homo sapiens
Database: DoRothEA, low-confidence levels D and E
Confidence scale: A (highest, curated) to E (lowest, predicted from motifs or co-expression)

Confidence E, positive mode of regulation (460):
CDK6, SAMD3, PAIP1, SLF1, RFX5, VEPH1, GALC, FREM1, PYHIN1, PIKFYVE, EVL, MPP4, PURB, SEMA5B, TNIP3, MCOLN3, LRP12, ABCC2, STARD10, RUNDC1, DTNA, HHLA2, UBR3, PPP1R12A, CAMK4,
CSMD3, ARHGEF25, TMEM71, LIN37, COQ2, TIGIT, CEP128, GBP1, CENPK, PTGER4, RAD1, SHOC1, SEPTIN7, EML5, CMC1, FNDC3A, RPL10, KCTD20, NIT1, SVIL, STK38, OR7D4, PPP1R35, GMPR, CERK,
TMC3, NUDT4, CEP192, PSTPIP1, MYEF2, ZNFX1, BTN3A3, RASA1, ATM, MARCHF5, WEE1, PDE7A, SH2D1A, RFTN1, CD96, GNE, ZNF367, STK16, RFESD, RFC4, PTPRC, BTN2A1, LCA5L, EEF1B2, ASB5,
PPOX, DHX36, ZSCAN9, IL4R, TSPAN32, CRLF2, TGFB2, SNAPC3, ATF7IP, ITGAL, CHST9, DOCK10, PHF20L1, SLC49A3, U2AF1L4, SLC46A3, STARD4, NRCAM, P2RY8, LRRK1, MTR, CYP2B6, RPGRIP1L, RAD51B, DIAPH2,
CD247, MTRF1, FAM216A, HEATR5B, SLC12A2, MGAT4A, FBXO25, CELF2, SAMD9L, CCDC117, TBC1D19, CEP78, CLDND1, CEP170, CGN, PDGFB, PPM1E, ARHGAP15, DAO, ARNT, SEC22B, PDE7B, MEMO1, MCIDAS, C5orf58,
BTN3A2, ICOS, NPTN, OMD, LRFN4, ARL4A, RASSF1, NFATC2, MAP7, ITK, CYLD, GLS, KLRK1, RPL30, ZNF544, P2RX7, DZIP3, PTPRK, CLPTM1, MBNL1, ARHGEF39, CCSAP, SCO1, EHMT1, STEAP1,
ARHGAP36, AFTPH, STON2, ADAM19, MAN1A2, GLDN, CDA, HMGB1, CD34, GALNT14, CCL5, KLRG1, ZYX, BRPF3, PARP8, CLN5, KLHL35, OSBPL1A, PPP1R12B, MAPRE3, UBL5, NXT2, SEMA6A, ZFP90, TTC17,
RALGPS2, MYC, C4orf46, SPSB2, NECTIN1, PPARG, ATXN1, DESI1, ELOB, UBR4, RNF185, CDC14B, KNTC1, SHKBP1, KPNA5, TNFRSF11B, PTBP3, USP2, CARD8, TBX21, KLRB1, RASGRP1, SPATA22, KIAA1217, ICAM1,
CD160, PGD, GJB2, CCT7, MTIF3, CEP135, PIF1, HLF, ZNF395, LRRC52, SEZ6, PLCB2, ZFP91, ELMO1, RAE1, ANK3, TOX, RPRD1B, GNG5, COLQ, SETD1B, DDX3Y, CTPS1, SGCD, PLXDC1,
THEMIS, PSENEN, CARINH, IGSF21, ACSL6, MTBP, POM121, PARP15, LAIR1, SYNPO2, PTK2, APBB1, DUSP2, TEX13A, WIPF1, SLC12A6, TRPV4, GMNN, TRIM33, EXOC6B, SNCAIP, MAP4K5, SPEF2, TSPAN17, PHETA1,
MTSS1, UBA7, IFT81, LPXN, PHIP, C22orf15, SEPTIN1, SOX5, RFXAP, C18orf54, OR9A2, PDS5B, SOCS2, VPS35L, H2AX, CAPG, KLRF1, SMIM22, VEZF1, BAP1, C11orf65, SEPTIN12, PAXBP1, MYADM, SLC25A53,
TENM2, NASP, PTGDR, FAT3, KLF12, JAML, XKR5, FCHSD2, TNFAIP8, THSD7B, UHRF1, ROPN1L, CCDC180, TNFSF9, PDE6B, ZUP1, HRH1, P2RX3, EPM2AIP1, CARD11, CENPI, ETV5, SOD2, PHF7, GPR15LG,
TBC1D31, PTGES3L, RBBP5, INPP4A, AMBN, PRADC1, CNTLN, C3orf80, CDCA3, NDC80, GPHRA, FAM13A, NME4, KIF23, ELL, HNF4G, ST8SIA1, CLEC2D, SEPTIN6, IAPP, ANKRD36C, RCAN1, DSG4, HDAC6, DLL4,
UQCRQ, GALNT11, POLG2, SLFN13, ZC3H7A, PRRC2C, HECTD2, RASGRP2, BCL2, SIAH2, SLC4A10, SUCLG1, MRPL9, MLH1, ABAT, CEP85L, PLEKHG3, PPP2R2B, FKBP7, FANCM, LMBRD1, ZNF790, OR10K1, SMARCA2, TLL2,
FAS, MAGED2, CKLF, GAB3, WNT2B, ALKBH1, TPK1, PTPN22, IZUMO2, SNAPC4, FNBP1, DIAPH3, PMAIP1, ZNF233, HDX, ADD1, ENTPD4, FAM120B, MCU, PSIP1, PTGER3, SCN3A, ZAP70, AKAP5, NEDD4L,
ARFGAP2, TTLL5, ZKSCAN7, CD69, TSC22D3, PDE1C, RXFP2, BTN3A1, ZC2HC1A, STEAP1B, EIF4A2, SH2D2A, CEP295, PGBD4, SYTL2, DTHD1, H3C8, RASA2, GEMIN2, ELOVL5, CLDN2, ABCG2, BCAR1, CPXM1, FZD6,
DEDD, PLA2G12A, SMG6, YPEL1, TRAF1, EOMES, DIXDC1, ACVR1, CPAP, AXL, ARHGEF18, CD28, SCHIP1, IFIH1, POLR2E, PNKP, MPV17L2, UBE3C, MSL2, DHRS2, BEGAIN, RNF34, ARHGAP10, HBP1, NREP,
SLFN12L, SP140, SFT2D3, GATAD2B, FRS2, STAT4, NUCLEOLIN, ZNF775, SNURF, ANKS1B, PMS1, CCDC181, CCDC102B, ZZZ3, OR5AP2, CDIPT, GALNT15, AGBL5, ANKRD44, SH3BGR, UTP4, GRAP2, POFUT3, CRLF3, LETMD1,
ITGA4, GOPC, ATL2, SLC9C1, ACTR6, STAT1, KIF1A, PRKCQ, TBX18, PTGES3L-AARSD1
